Organism: Homo sapiens
Source: miEAA, GO Annotations indirect mature

microRNAs (8):
- hsa-miR-191-5p
- hsa-miR-183-5p
- hsa-miR-215-5p
- hsa-miR-181a-5p
- hsa-miR-377-3p
- hsa-miR-192-5p
- hsa-miR-487a-3p
- hsa-miR-124-3p

microRNA set: positive regulation of glomerular metanephric mesangial cell proliferation (GO:0072303)
